Organism: Schizosaccharomyces pombe
Source: PomBase single-locus phenotype annotations

Genes whose perturbation gives this phenotype (3):
- pcs2 (phytochelatin synthetase): pcs2delta (deletion, Substance quantification) PMID:10368185
- ade8 (adenylosuccinate lyase Ade8): ade8.106 (unknown, Not assayed or wild type, Substance quantification) PMID:1448066
- hmt1 (vacuolar phytochelatin and glutathione S-conjugate ABC family transmembrane transporter Hmt1): hmt1delta (deletion, Substance quantification) PMID:20937798

Further genes annotated to more specific terms (3):
gsa1, abc2, gcs1

Phenotype: decreased cellular phytochelatin level
A cell phenotype observed in the vegetative growth phase of the life cycle in which the amount of phytochelatin measured in a cell is lower than normal.
Identifier: FYPO:0002829
Synonyms: decreased cellular cadystin level; decreased cellular phytochelatin level during vegetative growth; reduced cellular phytochelatin level
Parent terms: is a decreased level of substance in cell during vegetative growth
Child terms with annotated genes: phytochelatin absent from cell (3); decreased vacuolar phytochelatin level (2)
